Organism: Bos taurus
Source: Gene Ontology annotations
Aspect: biological process
Evidence codes: IDA direct assay; IEA electronic annotation; ISS sequence or structural similarity

Genes annotated directly (2):
- ADIPOQ (adiponectin, C1Q and collagen domain containing): involved in, ISS
- CSN2 (casein beta): involved in, IDA PMID:25038658

Genes annotated directly: involved in, IEA (9):
BIRC7 H2BC11 F6R8Z4 NR1H4 NOL3 APOA1 TAX1BP1 GPS2 F2RL1

GO term: negative regulation of tumor necrosis factor-mediated signaling pathway
Any process that decreases the rate or extent of the tumor necrosis factor-mediated signaling pathway. The tumor necrosis factor-mediated signaling pathway is the series of molecular signals generated as a consequence of tumor necrosis factor binding to a cell surface receptor.
Identifier: GO:0010804
Synonyms: negative regulation of TNF signaling; negative regulation of TNF-mediated signaling pathway; negative regulation of tumor necrosis factor-mediated signalling pathway
Parent terms: is a negative regulation of cytokine-mediated signaling pathway; is a regulation of tumor necrosis factor-mediated signaling pathway
Regulates: negatively regulates tumor necrosis factor-mediated signaling pathway
